regulation of cellular response to insulin stimulus
Bos taurus, Gene Ontology annotations

Any process that modulates the frequency, rate or extent of cellular response to insulin stimulus.

Identifier: GO:1900076
Parent terms: is a regulation of response to stimulus; is a regulation of cellular process
Regulates: regulates cellular response to insulin stimulus
Child terms with annotated genes: negative regulation of cellular response to insulin stimulus (19); positive regulation of cellular response to insulin stimulus (11)
Aspect: biological process
Evidence codes: IEA electronic annotation; ISS sequence or structural similarity

Genes annotated directly (3):
- BGLAP (bone gamma-carboxyglutamate protein): involved in, IEA
- CUL3 (cullin 3): involved in, IEA
- GPLD1 (glycosylphosphatidylinositol specific phospholipase D1): involved in, IEA; ISS

Further genes annotated to more specific terms (30):
PIP4K2B, BLVRB, PRKCD, C1QTNF12, MSTN, RPS6KB1, PID1, SORL1, SIRT1, ERFE, GRB10, NR1H4, UCN2, GKAP1, FBXW8, CUL7, PIP4K2C, CTSD, IGF2, PTPRE, APPL2, KANK1, INPP5K, TRIB3, GRB14,
PRKCB, PIP4K2A, PTPN1, IRS1, ECHDC3
